pleural disease
Rattus norvegicus, Alliance of Genome Resources disease annotations

A thoracic disease which may involve inflammation of pleura, collection of air within the pleural cavity, abnormal collection of pleural fluid, abnormal growths on the pleura (pleural tumor) and pleural plaques. The main causes of pleural diseases including pleural effusions are congestive heart failure, malignancy, parapneumonic infections and pulmonary embolism.

Identifier: DOID:1532
Synonyms: disorder of pleura; non-neoplastic pleural disease; pleural diseases
Parent terms: is a lower respiratory tract disease
Child terms with annotated genes: pleurisy (20); pleural tuberculosis (12); pneumothorax (3); pleural empyema (3); pulmonary blastoma (3); Pleural Neoplasms (18); Chylothorax (2)
Evidence codes: IEA electronic annotation

Associated genes (13):
- Ace (angiotensin I converting enzyme): marker via orthology, IEA based on ACE (Hsa)
- Mifl2 (macrophage migration inhibitory factor like 2): marker via orthology, IEA based on MIF (Hsa)
- Ace2 (angiotensin converting enzyme 2): marker via orthology, IEA based on ACE2 (Hsa)
- Ada (adenosine deaminase): marker via orthology, IEA based on ADA (Hsa)
- Mif (macrophage migration inhibitory factor): marker via orthology, IEA based on MIF (Hsa)
- Mifl4 (macrophage migration inhibitory factor like 4): marker via orthology, IEA based on MIF (Hsa)
- Mif-ps1 (macrophage migration inhibitory factor, pseudogene 1): marker via orthology, IEA based on MIF (Hsa)
- Mifl3 (macrophage migration inhibitory factor like 3): marker via orthology, IEA based on MIF (Hsa)
- Mmp9 (matrix metallopeptidase 9): marker via orthology, IEA based on MMP9 (Hsa)
- Mmp2 (matrix metallopeptidase 2): marker via orthology, IEA based on MMP2 (Hsa)
- Il15 (interleukin 15): marker via orthology, IEA based on IL15 (Hsa)
- Il1rn (interleukin 1 receptor antagonist): marker via orthology, IEA based on IL1RN (Hsa)
- LOC120102174 (macrophage migration inhibitory factor-like): marker via orthology, IEA based on MIF (Hsa)

Further genes annotated to more specific terms (54):
Emx2, Mir192, Hmox1, Il7r, Ptafr, Il1b, Tlr4, Fmr1, Fgf9, Csf3, Pla2g6, Ncoa2, Fxr2, Ccr2, Setd2, Il17a, Mir193a, Slc7a5, Fxr1, Cxcl2, Ccl11, Lbp, Icam1, Ptgs2, Flcn,
Mlh1, Bdkrb1, Anxa1, Dicer1, Plau, Yy1, Itga9, Nos2, Tnf, Elane, Smo, Ccr5, Serpine1, Tnc, Bap1, Esr1, Kdm6a, Alox5, Ezh2, Chrna7, Elk3, Ccl22, Il33, Bdkrb2, Nf2,
Mir200b, Trem1, Il27, Foxp3
